GO term: membrane bending
Species: Schizosaccharomyces pombe
Database: Gene Ontology annotations
Description: A membrane organization process resulting in the bending of a membrane.
Identifier: GO:0097753
Parent terms: is a membrane organization
Child terms with annotated genes: clathrin-mediated membrane bending (2)
Aspect: biological process
Evidence codes: IMP mutant phenotype

Shown not to apply (1):
- cdc15 (F-BAR domain protein Cdc15): involved in, IMP PMID:26702831

Further genes annotated to more specific terms (2):
- end4 (clathrin adaptor End4)
- ent1 (epsin)
